Transcription factor: PAX9 (paired box 9)
Species: Homo sapiens
Database: ChEA3, GTEx co-expression library
Content: the 300 genes whose expression follows the factor's most closely across GTEx samples

Co-expressed genes (300):
IL1RN ZNF185 PITX1 S100A14 VSIG10L MUC21 S100A16 TMPRSS11BNL CYSRT1 CSTA TGM3 PRSS27 CSTB PADI1 GBP6 KRT4 MAB21L4 EPIST ANXA1 KRT13 TMPRSS11B TTC9 TTC22 TPRXL RAET1L
ADH7 DSG1-AS1 SPRR3 MAL DSG3 TGM1 CAPN14 CRNN MALL RHCG RNF223 A2ML1 DSC2 LINC02487 KLK13 BARX2 TMEM40 OTOP3 FUT6 ECM1 PPL CRYBG2 SACK1A GPR78 UGT1A7
CIMAP2 EPHA2 ENDOU CNFN KRT78 EMP1 FTLP10 NMU RIPK4 ERO1A TXNDC17 EVPLL RABGGTA SERPINB13 TMPRSS11E MPZL2 CYP4F29P SMAGP ESPL1 LYPD2 RAET1E RAB10 TRIM16 TMPRSS11A TXN
GJB2 SPRR1A DYNAP FUT3 EPHA1 TMEM184A NIBAN2 ZDHHC13 CRABP2 KLK10 TTLL12 TMOD3 PRSS22 GRHL3 LINC02178 VPS4B CYP4F35P FALEC CRYBG1 S100A2 USH1G CRCT1 TBX6 GIPC1 FABP5
LINC01269 EPS8L1 LINC00958 FAM135A IL12A-AS1 EPGN TMPRSS4 SPRR2A EDAR CAPN1 ABTB3 IL36A RHOD PTK6 RNF222 SIM2 NAA20 LINC02538 SPINK5 EHF RAET1G LINC00330 ANKRD20A11P KLK12 TMPRSS11GP
RAB25 C6orf132 MAL2 TMPRSS11D CALML3 GRPEL2 MEAK7 CLCA2 CLIC3 TMPRSS11F TACSTD2 GSTP1 PLEKHM1 PPP4R1 SACK1H SAMD9 SOX15 LY6D N4BP3 FBXW10B FGFBP1 USP6NL SCEL ARK2N GNA15
LINC02323 SERPINB2 AQP3 PRDM1 PLD2 C1orf116 IQANK1 SLK RCOR1 LPAR5 ALDH3A1 EVPL CLCA3P CPNE3 KRT16P3 NCCRP1 ZBTB7C PYM1 GID8 GJB6 SERPINB3 GRHL1 PHACTR4 BMAL2 FAM110C
C15orf62 OR7E14P HES2 SPINK7 SAMD5 PROM2 TMEM79 FAM25A SERPINB1 NHERF1 CDCP1 LAD1 NLRX1 CBR3 RAP2B SOWAHC CASTOR1 IGFL1 THOC3 ZNF562 DHRS1 PRRG4 RHOV PGM2 FOXI2
S100A10 OR7E91P ACOX3 FZD10 SFN S100A8 SPRR1B SPRR2D HOXB1 CD164L2 GDPD3 ADGRF1 SCEL-AS1 FABP12 SLC7A1 DTX2 RELCH ZSWIM4 IVL MAB21L3 ZNF426 TP53I3 ZNF431 EYA2 DMRTA2
SULT2B1 MSGN1 CDKN2B DUOXA1 TICAM1 EPS8L2 NFE2L2 THSD4 C19orf33 SH3GL1 ZNF860 TPRG1 TUBA1C LYPD3 ARF6 GOLGA2P7 PLEKHN1 ESRP2 SPINT1 MAST4 LINC01873 SEMA4B KRT15 PIGN CCDC120
RALA SCRIB ZNRF1 RNF225 RHBDL2 FMO9P P2RY1 RBBP8NL PPP2R2A CSTF2 DAPP1 ZNF823 ANAPC7 ZBTB5 PADI3 ATG9B ZDHHC5 KRT6A TVP23B GPR87 ABHD17C PKP3 MROH6 LINC00536 GOLPH3L
SPNS2 GPR157 SDCBP2 SNX31 GRB7 HOXA1 NAGK TWF1 DUSP5 NECTIN1 PLEKHA7 IL12A DIAPH2-AS1 NPEPPS CLCA4 MGST2 RARG IGSF3 TICRR UPK3BL1 SLURP1 LINC00443 KRT6B SLC25A43 DBNL
